Organism: Homo sapiens
Source: miEAA, TransmiR Transcription factors precursor

microRNAs (26):
hsa-mir-584, hsa-mir-6859-1, hsa-mir-3649, hsa-mir-4756, hsa-mir-9986, hsa-mir-567, hsa-mir-612, hsa-mir-6074, hsa-mir-6874, hsa-mir-3646, hsa-mir-3648-2, hsa-mir-3922, hsa-mir-6859-3, hsa-mir-10396a, hsa-mir-1302-11, hsa-mir-9-2, hsa-mir-8059, hsa-mir-1302-2, hsa-mir-619, hsa-mir-6841, hsa-mir-554, hsa-mir-548s, hsa-mir-9898, hsa-mir-1302-10, hsa-mir-4434,
hsa-mir-1302-3

microRNA set: PROX1
